Organism: Arabidopsis thaliana
Source: Gene Ontology annotations
Aspect: biological process
Evidence codes: IDA direct assay; IEP expression pattern; IMP mutant phenotype

Genes annotated directly (8):
- AT1G47395 (uncharacterized protein): involved in, IMP PMID:34618058
- AT3G05950 (RmlC-like cupins superfamily protein): involved in, IEP PMID:33165537
- CYP82C4 (cytochrome P450, family 82, subfamily C, polypeptide 4): involved in, IDA PMID:38016103; IEP PMID:38016103
- AT1G47400 (uncharacterized protein): involved in, IMP PMID:34618058
- CBL7 (calcineurin B-like protein 7): acts upstream of or within, IMP PMID:30962395
- AT4G17680 (SBP (S-ribonuclease binding protein) family protein): involved in, IEP PMID:33165537
- BCCP2 (biotin carboxyl carrier protein 2): involved in, IEP PMID:42097043
- AT5G07330 (NFU1 iron-sulfur cluster protein): involved in, IEP PMID:33165537

Further genes annotated to more specific terms (2):
- PIN3 (Auxin efflux carrier family protein)
- PIN7 (Auxin efflux carrier family protein)

GO term: response to alkaline pH
Any process that results in a change in state or activity of a cell or an organism (in terms of movement, secretion, enzyme production, gene expression, etc.) as a result of a pH stimulus with pH > 7. pH is a measure of the acidity or basicity of an aqueous solution.
Identifier: GO:0010446
Synonyms: response to basic pH
Parent terms: is a response to pH
Child terms with annotated genes: cellular response to alkaline pH (2)
